Organism: Rattus norvegicus
Source: PathWhiz, Enrichment Map gene sets
Note: members projected from human orthologs

Genes (2):
- Atp4a (ATPase H+/K+ transporting subunit alpha)
- Atp4b (ATPase H+/K+ transporting subunit beta)

Pathway: Esomeprazole Metabolism Pathway
Identifier: PW000588
